Organism: Mus musculus
Source: Alliance of Genome Resources curated wild-type expression (part 3 of 5)
Aspect: anatomical structure

Genes expressed here, continued:
- Irx2: (TS19, RNA in situ) PMID:11520674; (TS21, RNA in situ) PMID:15253936
- Slc4a3 (solute carrier family 4 (anion exchanger), member 3): (TS23, RNA in situ) PMID:21267068
- Ano4: (TS23, RNA in situ) PMID:21267068
- Sst: (TS21, immunohistochemistry) PMID:15253936
- Zfp462: (TS23, RNA in situ) PMID:21267068
- Mir188: (TS23, RNA in situ) PMID:21267068
- Lxn: (TS23, RNA in situ) PMID:21267068
- Fktn: (TS20, RNA in situ) PMID:12408965
- Fchsd2: (TS23, RNA in situ) PMID:21267068
- Vegfa: (TS20, immunohistochemistry) PMID:26646502; (TS22, immunohistochemistry) PMID:26646502
- Sphkap: (TS23, RNA in situ) PMID:21267068
- Sec11a: (TS23, RNA in situ) PMID:21267068
- Tgfbr1: (TS21, immunohistochemistry) PMID:7641785
- Gabarapl1: (TS23, RNA in situ) PMID:21267068
- Sf3a3: (TS27, RNA in situ) PMID:16033648
- Zfp46: (TS23, RNA in situ) PMID:21267068
- Trim2: (TS23, RNA in situ) PMID:21267068
- Cbln2: (TS23, RNA in situ) PMID:21267068
- Mapt: (TS23, RNA in situ) PMID:21267068
- Sorl1: (TS24, RNA in situ) PMID:9510025
- Il17d: (TS23, RNA in situ) PMID:21267068
- Zfp599: (TS23, RNA in situ) PMID:21267068
- Mmgt1: (TS23, RNA in situ) PMID:21267068
- Wdr83: (TS20, immunohistochemistry) PMID:37509073
- Ssu72: (TS23, RNA in situ) PMID:21267068
- Mmp24: (TS23, RNA in situ) PMID:21267068
- Mir680-3: (TS23, RNA in situ) PMID:21267068
- Klhl20: (TS23, RNA in situ) PMID:21267068
- Prpf3: (TS27, RNA in situ) PMID:16033648
- Plagl2: (TS17, RNA in situ) PMID:16193498
- Stradb: (TS23, RNA in situ) PMID:21267068
- Dpysl3: (TS23, RNA in situ) PMID:21267068
- Rnf38: (TS23, RNA in situ) PMID:21267068
- Kcna1: (TS25, RNA in situ) PMID:9671659; (TS22, RNA in situ) PMID:9671659; 2 more
- Mgst3: (TS23, RNA in situ) PMID:21267068
- Klhl18: (TS23, RNA in situ) PMID:21267068
- Rimkla: (TS23, RNA in situ) PMID:21267068
- Pcdh7: (TS23, RNA in situ) PMID:21267068
- Insm1: (TS21, RT-PCR) PMID:19877281; (TS20, RNA in situ) PMID:18205207
- Grik5: (TS23, RNA in situ) PMID:21267068
- Exoc6: (TS23, RNA in situ) PMID:21267068
- Eif3b (eukaryotic translation initiation factor 3, subunit B): (TS27, RNA in situ) PMID:16033648
- Mical3: (TS23, RNA in situ) PMID:21267068
- Nnat: (TS23, RNA in situ) PMID:7556909; (TS23, RNA in situ) PMID:21267068; 3 more
- Atcay: (TS23, RNA in situ) PMID:21267068; (TS24, RNA in situ) PMID:14556008
- Rlig1: (TS23, RNA in situ) PMID:21267068
- Ncdn: (TS23, RNA in situ) PMID:21267068; (TS23, knock-in reporter) PMID:14559245
- Prkar2a: (TS24, RNA in situ) PMID:8794865
- Nxt1: (TS27, RNA in situ) PMID:16033648
- Atp8a1: (TS23, RNA in situ) PMID:21267068
- Slc43a2: (TS23, RNA in situ) PMID:21267068
- Klhl29: (TS23, RNA in situ) PMID:21267068
- Zfp280d: (TS23, RNA in situ) PMID:21267068
- Acly: (TS23, RNA in situ) PMID:21267068
- Fam216a (family with sequence similarity 216, member A): (TS23, RNA in situ) PMID:21267068
- Spire1: (TS22, RNA in situ) PMID:15053972
- Psma1: (TS23, RNA in situ) PMID:21267068
- Jun: (TS22, western) PMID:11731234; (TS22, RT-PCR) PMID:11731234
- Celsr3 (cadherin, EGF LAG seven-pass G-type receptor 3): (TS23, RNA in situ) PMID:21267068
- Rbm22: (TS27, RNA in situ) PMID:16033648
- Stambpl1: (TS23, RNA in situ) PMID:21267068
- Zhx3: (TS23, RNA in situ) PMID:21267068
- Arnt: (TS19, immunohistochemistry) PMID:8589438
- Mrps15: (TS23, RNA in situ) PMID:21267068
- Ptcd2: (TS27, RNA in situ) PMID:16033648
- Gm40264: (TS22, RNA in situ) PMID:28335007
- Wrnip1: (TS23, RNA in situ) PMID:21267068
- Slitrk5 (SLIT and NTRK-like family, member 5): (TS26, RNA in situ) PMID:19924824
- Mir670: (TS23, RNA in situ) PMID:21267068
- Nfasc: (TS23, RNA in situ) PMID:21267068
- Mtmr9: (TS23, RNA in situ) PMID:21267068
- Unc5b: (TS23, RNA in situ) PMID:21267068
- Hnrnpa1: (TS27, RNA in situ) PMID:16033648
- Lrfn1: (TS17, RNA in situ) PMID:18848646
- Cadm1 (cell adhesion molecule 1): (TS23, RNA in situ) PMID:21267068; (TS19, RNA in situ) PMID:11711859
- Rhebl1: (TS23, RNA in situ) PMID:21267068
- Poc5: (TS23, RNA in situ) PMID:21267068
- Bnc2: (TS27, knock-in reporter) PMID:26923665
- Atp6v1e1: (TS23, RNA in situ) PMID:21267068
- Ndufv3: (TS23, RNA in situ) PMID:21267068
- Cyp2j6: (TS23, RNA in situ) PMID:21267068
- Aak1: (TS23, RNA in situ) PMID:21267068
- Camk2d: (TS23, RNA in situ) PMID:21267068
- Psme3ip1: (TS23, RNA in situ) PMID:21267068
- Qki: (TS27, RNA in situ) PMID:16033648
- Zwint: (TS23, RNA in situ) PMID:21267068
- Acsl6: (TS23, RNA in situ) PMID:21267068
- Fat3: (TS23, RNA in situ) PMID:21267068
- Cyb561a3: (TS23, RNA in situ) PMID:21267068
- Tmem33: (TS23, RNA in situ) PMID:21267068
- Bdh1: (TS23, RNA in situ) PMID:21267068
- Cplx1: (TS23, RNA in situ) PMID:21267068
- Fam89b: (TS23, RNA in situ) PMID:21267068; (TS24, RNA in situ) PMID:10512749
- Hip1r (huntingtin interacting protein 1 related): (TS25, RNA in situ) PMID:24712472; (TS23, RNA in situ) PMID:21267068; 1 more
- 5830411J07Rik (RIKEN cDNA 5830411J07 gene): (TS23, RNA in situ) PMID:21267068
- Mir129-2: (TS23, RNA in situ) PMID:21267068
- Taf3: (TS23, RNA in situ) PMID:21267068
- Pabpc4: (TS27, RNA in situ) PMID:16033648
- Isl1: (TS18, RNA in situ) PMID:14522873; (TS21, RNA in situ) PMID:14522873; 12 more
- Gm6676: (TS23, RNA in situ) PMID:21267068
- Shox2 (SHOX homeobox 2): (TS18, RNA in situ) PMID:11520673; (TS20, RNA in situ) PMID:23575226; 3 more
- Coxfa4: (TS23, RNA in situ) PMID:21267068
- Cpeb1: (TS27, RNA in situ) PMID:16033648
- Ube2d1: (TS23, RNA in situ) PMID:21267068
- Fastkd5: (TS23, RNA in situ) PMID:21267068
- Plxnb1: (TS20, RNA in situ) PMID:11683995; (TS22, RNA in situ) PMID:15661641
- Kit: (TS17, knock-in reporter) PMID:11543611; (TS19, knock-in reporter) PMID:11543611; 1 more
- Skor1: (TS23, RNA in situ) PMID:21267068
- Prnp: (TS23, RNA in situ) PMID:21267068; (TS24, RNA in situ) PMID:1353438
- Ttbk1: (TS23, RNA in situ) PMID:21267068
- Sfpq: (TS27, RNA in situ) PMID:16033648
- Nsun7 (NOL1/NOP2/Sun domain family, member 7): (TS17, RNA in situ) PMID:23816522
- Sp5: (TS17, RNA in situ) PMID:11231070; (TS16, RNA in situ) PMID:11231070
- Plxna2: (TS20, RNA in situ) PMID:11683995; (TS24, RNA in situ) PMID:11241833; 1 more
- Padi3: (TS23, RNA in situ) PMID:21267068
- Gfra3: (TS27, RNA in situ) PMID:9448325; (TS22, RNA in situ) PMID:10482239
- Fv1: (TS23, RNA in situ) PMID:21267068
- Fam89a: (TS23, RNA in situ) PMID:21267068
- Ptprg: (TS25, knock-in reporter) PMID:16782895; (TS22, knock-in reporter) PMID:16782895
- Mapk10 (mitogen-activated protein kinase 10): (TS23, RNA in situ) PMID:21267068
- Chd5: (TS23, RNA in situ) PMID:21267068
- Khdrbs1: (TS27, RNA in situ) PMID:16033648
- Id3: (TS22, RNA in situ) PMID:7547505; (TS17, RNA in situ) PMID:8989524
- Traf4: (TS17, RNA in situ) PMID:9507120
- Olfm2: (TS23, RNA in situ) PMID:21267068
- Kcnip1: (TS23, RNA in situ) PMID:21267068
- Hprt1: (TS23, RNA in situ) PMID:21267068
- Iglon5: (TS23, RNA in situ) PMID:21267068
- Spaar: (TS23, RNA in situ) PMID:21267068
- Gtf3a (general transcription factor III A): (TS23, RNA in situ) PMID:21267068
- Shpk: (TS23, RNA in situ) PMID:21267068
- Vangl2: (TS24, immunohistochemistry) PMID:16962386
- Mrgpre: (TS23, RNA in situ) PMID:21267068
- Aggf1: (TS27, RNA in situ) PMID:16033648
- Ndufs1: (TS23, RNA in situ) PMID:21267068
- Coro1a: (TS23, RNA in situ) PMID:21267068
- Wsb1: (TS23, RNA in situ) PMID:21267068
- Ntmt1: (TS20, RNA in situ) PMID:39349721
- Mir138-1 (microRNA 138-1): (TS23, RNA in situ) PMID:21267068
- Aldh1a2 (aldehyde dehydrogenase family 1, subfamily A2): (TS19, RNA in situ) PMID:9106168
- Rbpms2: (TS27, RNA in situ) PMID:16033648
- Scn3b: (TS23, RNA in situ) PMID:21267068
- Idi1 (isopentenyl-diphosphate delta isomerase): (TS23, RNA in situ) PMID:21267068
- Snx18: (TS23, RNA in situ) PMID:21267068
- Pou4f2: (TS23, RT-PCR) PMID:9582431; (TS26, RT-PCR) PMID:9582431; 13 more
- Pcyox1 (prenylcysteine oxidase 1): (TS23, RNA in situ) PMID:21267068
- Adcyap1r1: (TS19, RNA in situ) PMID:9729410
- Pax3: (TS17, immunohistochemistry) PMID:32047912
- Efna2: (TS20, RNA in situ) PMID:20014408
- Larp1: (TS22, RNA in situ) PMID:10878606
- Nek1: (TS23, RNA in situ) PMID:21267068
- Cds2: (TS25, RNA in situ) PMID:9889000
- Rgmb: (TS22, RNA in situ) PMID:15053976
- Mir23b: (TS20, RNA in situ) PMID:27471470
- Prkar1a: (TS23, RNA in situ) PMID:21267068; (TS24, RNA in situ) PMID:8794865
- Tlcd3b (TLC domain containing 3B): (TS23, RNA in situ) PMID:21267068
- Anxa9: (TS23, RNA in situ) PMID:21267068
- Tdrd7: (TS27, RNA in situ) PMID:16033648
- Nsun6 (NOL1/NOP2/Sun domain family member 6): (TS17, RNA in situ) PMID:23816522
- Adam23: (TS23, RNA in situ) PMID:21267068
- Dmtn: (TS23, RNA in situ) PMID:21267068
- Actl6b: (TS23, RNA in situ) PMID:21267068
- Zgpat: (TS23, RNA in situ) PMID:21267068
- Neurod4: (TS21, RNA in situ) PMID:15253936
- Pkd1: (TS20, RNA in situ) PMID:10213389
- Rgs7bp: (TS23, RNA in situ) PMID:21267068
- Id2 (inhibitor of DNA binding 2): (TS17, RNA in situ) PMID:8989524; (TS20, RNA in situ) PMID:7637581
- Cd99l2: (TS23, RNA in situ) PMID:21267068
- Trak1: (TS23, RNA in situ) PMID:21267068
- Nr2f1: (TS20, RNA in situ) PMID:7708064
- Tnfrsf21: (TS23, RNA in situ) PMID:21267068
- Tmem245: (TS23, RNA in situ) PMID:21267068
- Fig4: (TS23, RNA in situ) PMID:21267068
- Aldoart2: (TS23, RNA in situ) PMID:21267068
- Acaca: (TS23, RNA in situ) PMID:21267068
- Bambi (BMP and activin membrane-bound inhibitor): (TS23, RNA in situ) PMID:21267068
- Mapk8: (TS23, RNA in situ) PMID:21267068
- Mir669a-4: (TS23, RNA in situ) PMID:21267068
- Rbm8a: (TS27, RNA in situ) PMID:16033648
- Elavl3: (TS27, RNA in situ) PMID:16033648
- Srsf10: (TS27, RNA in situ) PMID:16033648
- Eef2k: (TS27, RNA in situ) PMID:12213630
- Il1rapl1: (TS23, RNA in situ) PMID:21267068
- Wnt9b: (TS24, RNA in situ) PMID:12573259
- Dscam: (TS19, RNA in situ) PMID:9426258; (TS17, RNA in situ) PMID:9426258
- Prxl2a: (TS23, RNA in situ) PMID:21267068
- Kcna5: (TS23, RNA in situ) PMID:21267068
- Prepl: (TS23, RNA in situ) PMID:21267068
- Ssh2: (TS22, RNA in situ) PMID:14531860
- Slc8a1: (TS23, RNA in situ) PMID:21267068
- Gde1: (TS23, RNA in situ) PMID:21267068
- Dvl1: (TS23, RNA in situ) PMID:21267068
- 4930555G01Rik: (TS23, RNA in situ) PMID:21267068
- Nsg1 (neuron specific gene family member 1): (TS23, RNA in situ) PMID:21267068
- Dlgap4: (TS23, RNA in situ) PMID:21267068
- Armh4: (TS17, RNA in situ) PMID:31655130; (TS23, RNA in situ) PMID:21267068; 1 more
- Ppef1 (protein phosphatase with EF hand calcium-binding domain 1): (TS22, RNA in situ) PMID:9300667; (TS23, RNA in situ) PMID:21267068
- Crat: (TS23, RNA in situ) PMID:21267068
- Igf2bp1: (TS27, RNA in situ) PMID:16033648
- Sf3b4: (TS27, RNA in situ) PMID:16033648
- Idnk: (TS23, RNA in situ) PMID:21267068
- Ly96: (TS20, immunohistochemistry) PMID:10891475
- Klhl28: (TS23, RNA in situ) PMID:21267068
- Ntn3: (TS19, RNA in situ) PMID:10366627; (TS17, RNA in situ) PMID:10366627; 2 more
- Serpina3k: (TS23, RNA in situ) PMID:21267068
- Ier3ip1: (TS23, RNA in situ) PMID:21267068
- Nlrp4c: (TS23, RNA in situ) PMID:21267068
- Kyat1: (TS23, RNA in situ) PMID:21267068
- Cdh8 (cadherin 8): (TS23, RNA in situ) PMID:21267068
- Gpatch4: (TS27, RNA in situ) PMID:16033648
- Cdkn2d: (TS23, RNA in situ) PMID:21267068
- Txlnb: (TS23, RNA in situ) PMID:21267068
- Gphr: (TS23, RNA in situ) PMID:21267068
- Gabrg2: (TS23, RNA in situ) PMID:21267068
- Stx2: (TS23, RNA in situ) PMID:21267068
- Scube3: (TS17, RNA in situ) PMID:17258941
- Tbx3: (TS21, RT-PCR) PMID:19877281; (TS19, RNA in situ) PMID:18534921; 2 more
- Ccdc184: (TS23, RNA in situ) PMID:21267068
- Bcl2: (TS22, RT-PCR) PMID:11731234; (TS22, western) PMID:11731234
- Mir182: (TS23, RNA in situ) PMID:21267068; (TS21, RNA in situ) PMID:30578296
- Myo3b: (TS23, RNA in situ) PMID:21267068
- Sncg: (TS18, western) PMID:9801372; (TS27, western) PMID:9801372; 20 more
- Fjx1: (TS22, RNA in situ) PMID:16145673
- Rpl5: (TS27, RNA in situ) PMID:16033648
- Kif3b: (TS23, RNA in situ) PMID:21267068
- Rbmy: (TS27, RNA in situ) PMID:16033648
- Ndufa9: (TS23, RNA in situ) PMID:21267068
- Septin3: (TS23, RNA in situ) PMID:21267068
- Hnrnpll (heterogeneous nuclear ribonucleoprotein L-like): (TS27, RNA in situ) PMID:16033648
- Steap3 (STEAP family member 3): (TS23, RNA in situ) PMID:21267068
- Nme4: (TS21, RNA in situ) PMID:16082520
- 5031439G07Rik: (TS23, RNA in situ) PMID:21267068
- Pfkm (phosphofructokinase, muscle): (TS23, RNA in situ) PMID:21267068
- Acat3: (TS23, RNA in situ) PMID:21267068
- Srebf1: (TS23, RNA in situ) PMID:21267068
- Kctd20: (TS23, RNA in situ) PMID:21267068
- Gprin1: (TS16, RNA in situ) PMID:18729205; (TS18, RNA in situ) PMID:18729205; 2 more
- Otx1: (TS23, RNA in situ) PMID:21267068
- Klhdc2: (TS23, RNA in situ) PMID:21267068
- Jph3: (TS23, RNA in situ) PMID:14559359
- Scn10a: (TS23, RNA in situ) PMID:21267068
- Erbb2: (TS17, immunohistochemistry) PMID:8643489
- Coro2a: (TS23, RNA in situ) PMID:21267068
- Mir466c-2: (TS23, RNA in situ) PMID:21267068
- Srsf1: (TS27, RNA in situ) PMID:16033648
- Ldlrad3: (TS23, RNA in situ) PMID:21267068
- Ca12: (TS20, immunohistochemistry) PMID:16719910
- Pum1: (TS27, RNA in situ) PMID:16033648
- Atp5if1 (ATP synthase inhibitory factor subunit 1): (TS23, RNA in situ) PMID:21267068
- Atl2: (TS23, RNA in situ) PMID:21267068
- Vit (vitrin): (TS23, RNA in situ) PMID:21267068
- Th: (TS21, immunohistochemistry) PMID:15253936; (TS23, RNA in situ) PMID:21267068
- Tbc1d19: (TS23, RNA in situ) PMID:21267068
- Tra2b (transformer 2 beta): (TS27, RNA in situ) PMID:16033648
- Rcc1: (TS23, RNA in situ) PMID:21267068
- Wdr7 (WD repeat domain 7): (TS23, RNA in situ) PMID:21267068
- Gpr173: (TS23, RNA in situ) PMID:21267068
- Cep83: (TS23, RNA in situ) PMID:21267068
- Psmc4 (proteasome (prosome, macropain) 26S subunit, ATPase, 4): (TS23, RNA in situ) PMID:21267068
- Akirin1: (TS23, RNA in situ) PMID:21267068
- Rgl2: (TS23, RNA in situ) PMID:21267068
- Tcerg1l: (TS23, RNA in situ) PMID:21267068
- Tmem44 (transmembrane protein 44): (TS23, RNA in situ) PMID:21267068
- Lalba: (TS23, RNA in situ) PMID:21267068
- Pias4: (TS28, RT-PCR) PMID:10854042
- Capza2 (capping actin protein of muscle Z-line subunit alpha 2): (TS23, RNA in situ) PMID:21267068
- Dus2: (TS27, RNA in situ) PMID:16033648
- Runx1: (TS23, RNA in situ) PMID:21267068; (TS21, RNA in situ) PMID:7647375; 3 more
- Xpr1: (TS23, RNA in situ) PMID:21267068
- Prph: (TS20, immunohistochemistry) PMID:8756286; (TS22, immunohistochemistry) PMID:8756286
- Ccdc28b: (TS23, RNA in situ) PMID:21267068
- Amz2: (TS23, RNA in situ) PMID:21267068
- Scrib: (TS22, RNA in situ) PMID:12499390
- 9330159F19Rik: (TS23, RNA in situ) PMID:21267068
- Pvalb: (TS24, immunohistochemistry) PMID:19288186; (TS22, immunohistochemistry) PMID:19288186; 1 more
- Ndn: (TS20, RNA in situ) PMID:14643685
- Rps6kl1: (TS23, RNA in situ) PMID:21267068
- Plxnb3: (TS20, RNA in situ) PMID:11683995
- Mtch2: (TS23, RNA in situ) PMID:21267068
- Cdc20: (TS21, RT-PCR) PMID:19877281
- Mir466d: (TS23, RNA in situ) PMID:21267068
- Klhl7 (kelch-like 7): (TS23, RNA in situ) PMID:21267068
- St8sia4: (TS23, RNA in situ) PMID:21267068
- Msi2: (TS27, RNA in situ) PMID:16033648
- Cbx2 (chromobox 2): (TS21, RNA in situ) PMID:9312051
- Spns2: (TS23, RNA in situ) PMID:21267068
- Chrm2: (TS23, RNA in situ) PMID:21267068
- Rhobtb2: (TS21, RNA in situ) PMID:15567721
- Klhl34: (TS23, RNA in situ) PMID:21267068
- Dynlt3: (TS23, RNA in situ) PMID:21267068
- Dbr1 (debranching RNA lariats 1): (TS23, RNA in situ) PMID:21267068
- Ptpn5: (TS23, RNA in situ) PMID:21267068
- Gpr160: (TS21, RT-PCR) PMID:19877281
- Mamld1: (TS23, RNA in situ) PMID:21267068
- Nrip3 (nuclear receptor interacting protein 3): (TS23, RNA in situ) PMID:21267068
- Epdr1: (TS23, RNA in situ) PMID:21267068
- Elavl2: (TS27, RNA in situ) PMID:16033648; (TS23, RNA in situ) PMID:21267068
- Smad4: (TS23, RNA in situ) PMID:11231077; (TS23, RNA in situ) PMID:21267068
- Snrpg (small nuclear ribonucleoprotein polypeptide G): (TS27, RNA in situ) PMID:16033648
- Esrra: (TS25, RNA in situ) PMID:9256346; (TS23, RNA in situ) PMID:9256346; 1 more
- Layn: (TS23, RNA in situ) PMID:21267068
- Trim36: (TS23, RNA in situ) PMID:21267068
- Mafg: (TS23, RNA in situ) PMID:21267068
- Stau1: (TS27, RNA in situ) PMID:16033648
- Ssb: (TS27, RNA in situ) PMID:16033648
- Synpo: (TS21, RNA in situ) PMID:16139508
- Fhod3: (TS23, RNA in situ) PMID:21267068
- Krit1: (TS23, RNA in situ) PMID:21267068; (TS22, RNA in situ) PMID:12204286
- Map7: (TS23, RNA in situ) PMID:21267068; (TS26, RNA in situ) PMID:9745708
- Cacybp: (TS23, RNA in situ) PMID:21267068
- Snap29: (TS23, RNA in situ) PMID:21267068
- Ftsj3: (TS23, RNA in situ) PMID:21267068
- Pam: (TS23, RNA in situ) PMID:21267068
- Atad1: (TS23, RNA in situ) PMID:21267068
- Draxin: (TS23, RNA in situ) PMID:21267068
- Creld1: (TS23, RNA in situ) PMID:21267068
- Ttc3: (TS21, RNA in situ) PMID:10473140; (TS22, RNA in situ) PMID:10473140
- Asic3: (TS23, RNA in situ) PMID:21267068
- Prep: (TS23, RNA in situ) PMID:21267068
- Stat3: (TS20, immunohistochemistry) PMID:15366002; (TS23, RNA in situ) PMID:21267068; 1 more
- Slc36a1: (TS23, RNA in situ) PMID:21267068
- Mecp2: (TS20, RNA in situ) PMID:15780747
- Zc2hc1a: (TS23, RNA in situ) PMID:21267068
- Cdh19 (cadherin 19, type 2): (TS17, RNA in situ) PMID:34425092
- Ppp6r2: (TS23, RNA in situ) PMID:21267068
- Kcnab2: (TS23, RNA in situ) PMID:21267068
- Synpr: (TS23, RNA in situ) PMID:21267068
- Hsd17b7: (TS17, RNA in situ) PMID:12829805
- Plce1: (TS20, RNA in situ) PMID:12752375
- Prdm8: (TS23, RNA in situ) PMID:21267068
- Ube2j1: (TS23, RNA in situ) PMID:21267068
- Osbpl9: (TS23, RNA in situ) PMID:21267068
- Zfp972: (TS23, RNA in situ) PMID:21267068
- Rnf208: (TS23, RNA in situ) PMID:21267068
- Pcsk1: (TS25, immunohistochemistry) PMID:15018810
- Atf5: (TS23, RNA in situ) PMID:21267068
- Chd8: (TS22, RNA in situ) PMID:30277262
- 9330159H11Rik: (TS23, RNA in situ) PMID:21267068
- Sp4 (trans-acting transcription factor 4): (TS26, immunohistochemistry) PMID:14576192; (TS20, RNA in situ) PMID:8660867
- Morn4: (TS23, RNA in situ) PMID:21267068
- Polr3k: (TS23, RNA in situ) PMID:21267068
- Klf7: (TS21, RT-PCR) PMID:19877281; (TS23, RNA in situ) PMID:21267068
- Gdap2: (TS23, RNA in situ) PMID:21267068
- Irx1: (TS21, RNA in situ) PMID:15253936; (TS19, RNA in situ) PMID:11520674
- Snrpn (small nuclear ribonucleoprotein N): (TS23, RNA in situ) PMID:21267068
- Bltp2: (TS23, RNA in situ) PMID:21267068
- Pinx1: (TS27, RNA in situ) PMID:16033648
- Mbnl2: (TS23, RNA in situ) PMID:21267068
- Cpeb4: (TS27, RNA in situ) PMID:16033648
- Atp6v0e2: (TS23, RNA in situ) PMID:21267068
- St18: (TS19, RNA in situ) PMID:24214099; (TS21, RNA in situ) PMID:24214099
- Pno1: (TS27, RNA in situ) PMID:16033648; (TS28, RNA in situ) PMID:23029399
- Ctbp2: (TS17, knock-in reporter) PMID:12101226
- Smn1: (TS20, RNA in situ) PMID:19642194; (TS20, immunohistochemistry) PMID:19642194
- Dip2a: (TS23, knock-in reporter) PMID:26605542; (TS17, knock-in reporter) PMID:25803037
- Rnf150: (TS23, RNA in situ) PMID:21267068
- Cacna2d2: (TS23, RNA in situ) PMID:21267068
- Tox3 (TOX high mobility group box family member 3): (TS23, RNA in situ) PMID:21267068
- Gstm5: (TS23, RNA in situ) PMID:21267068
- Fdps: (TS23, RNA in situ) PMID:21267068
- Cacna1e: (TS23, RNA in situ) PMID:21267068
- Msmo1: (TS23, RNA in situ) PMID:21267068
- Lancl1: (TS23, RNA in situ) PMID:21267068
- Wdfy3: (TS23, RNA in situ) PMID:21267068
- Rgs11: (TS23, RNA in situ) PMID:21267068
- Pabpc1: (TS27, RNA in situ) PMID:16033648
- Plekha5: (TS23, RNA in situ) PMID:21267068
- F2r: (TS22, RNA in situ) PMID:8291612
- Pla2g7: (TS23, RNA in situ) PMID:21267068
- Rbm18 (RNA binding motif protein 18): (TS27, RNA in situ) PMID:16033648
- Coro7: (TS23, RNA in situ) PMID:21267068; (TS26, RNA in situ) PMID:21130766
- Syt1: (TS23, RNA in situ) PMID:21267068
- Cflar: (TS23, RNA in situ) PMID:21267068
- Ncoa2: (TS23, RNA in situ) PMID:21267068
- Vat1l: (TS23, RNA in situ) PMID:21267068
- Bsg: (TS21, RNA in situ) PMID:9639355
- Plxnc1: (TS20, RNA in situ) PMID:11683995
- Ppp1r17 (protein phosphatase 1, regulatory subunit 17): (TS23, RNA in situ) PMID:21267068
- Chordc1: (TS23, RNA in situ) PMID:21267068
- Zfp750: (TS23, RNA in situ) PMID:21267068
- Tafa5: (TS23, RNA in situ) PMID:21267068
- Rab6b: (TS23, RNA in situ) PMID:21267068
- Ctcfl: (TS23, RNA in situ) PMID:21267068
- Bcl7a (B cell CLL/lymphoma 7A): (TS23, RNA in situ) PMID:21267068
- Tnrc6c: (TS27, RNA in situ) PMID:16033648
- Rbm11: (TS27, RNA in situ) PMID:16033648
- Hmgcr: (TS23, RNA in situ) PMID:21267068; (TS17, RNA in situ) PMID:12829805
- Ctnna2: (TS18, immunohistochemistry) PMID:8174789; (TS23, RNA in situ) PMID:21267068; 1 more
- Trib2: (TS22, knock-in reporter) PMID:18593568
- Rufy3: (TS22, immunohistochemistry) PMID:31221560
- Susd2: (TS23, RNA in situ) PMID:21267068
- Ap2a1: (TS23, RNA in situ) PMID:21267068
- Scpep1 (serine carboxypeptidase 1): (TS23, immunohistochemistry) PMID:16461364
- Serpina3n: (TS23, RNA in situ) PMID:21267068
- Dis3l2: (TS23, RNA in situ) PMID:21267068
- Raly (hnRNP-associated with lethal yellow): (TS27, RNA in situ) PMID:16033648
- Rbm14 (RNA binding motif protein 14): (TS27, RNA in situ) PMID:16033648
- Pip5k1c: (TS23, RNA in situ) PMID:21267068
- Them4: (TS23, RNA in situ) PMID:21267068
- Pex5: (TS23, RNA in situ) PMID:21267068
- Shf: (TS23, RNA in situ) PMID:21267068
- Fmn2: (TS22, RNA in situ) PMID:15053972
- Tceal3: (TS21, RNA in situ) PMID:33100228
- Jph4: (TS23, RNA in situ) PMID:14559359; (TS23, RNA in situ) PMID:21267068
- Neurl1b: (TS21, RNA in situ) PMID:19723503
- Gpatch3: (TS23, RNA in situ) PMID:21267068
- Dgkz: (TS23, RNA in situ) PMID:21267068
- Esrp2: (TS27, RNA in situ) PMID:16033648
- Nipal3: (TS23, RNA in situ) PMID:21267068
- Ndel1 (nudE neurodevelopment protein 1 like 1): (TS23, RNA in situ) PMID:21267068
- Rnf8: (TS23, RNA in situ) PMID:21267068
- Ssh1: (TS22, RNA in situ) PMID:14531860
- Strbp: (TS23, RNA in situ) PMID:21267068; (TS27, RNA in situ) PMID:16033648
- Zfpm2: (TS21, RT-PCR) PMID:19877281; (TS19, RNA in situ) PMID:9927674
- Myt1l: (TS19, RNA in situ) PMID:24214099; (TS23, RNA in situ) PMID:9130664
- Svop: (TS23, RNA in situ) PMID:21267068
- Phf14: (TS23, RNA in situ) PMID:21267068
- Ptbp3 (polypyrimidine tract binding protein 3): (TS23, RNA in situ) PMID:21267068
- Comt: (TS23, RNA in situ) PMID:21267068
- Syt13: (TS23, RNA in situ) PMID:21267068
- Dcc: (TS21, RT-PCR) PMID:19877281
- Fgf10: (TS22, RNA in situ) PMID:16123981
- Jak1: (TS23, RNA in situ) PMID:21267068
- Shisal1: (TS23, RNA in situ) PMID:21267068
- Pecam1: (TS22, immunohistochemistry) PMID:26646502; (TS20, immunohistochemistry) PMID:26646502; 1 more
- Reg3b (regenerating islet-derived 3 beta): (TS23, RNA in situ) PMID:21681751; (TS23, RNA in situ) PMID:21267068; 4 more
- Pcsk1n: (TS25, immunohistochemistry) PMID:15018810; (TS23, RNA in situ) PMID:21267068
- Large1: (TS23, RNA in situ) PMID:21267068
- Atp11a: (TS25, RNA in situ) PMID:11015572; (TS28, RNA in situ) PMID:11015572; 1 more
- Bglap3: (TS23, RNA in situ) PMID:21267068
- Mir433: (TS23, RNA in situ) PMID:21267068
- Oprl1: (TS23, RNA in situ) PMID:21267068
- Vezt: (TS23, RNA in situ) PMID:21267068; (TS21, RNA in situ) PMID:20188128
- Ror2 (receptor tyrosine kinase-like orphan receptor 2): (TS24, RNA in situ) PMID:14745966
- Ccnd1: (TS21, RT-PCR) PMID:19877281
- Eif2b1: (TS23, RNA in situ) PMID:21267068
- Trip10: (TS23, RNA in situ) PMID:21267068
- Gm4425: (TS23, RNA in situ) PMID:21267068
- Ahnak2: (TS23, RNA in situ) PMID:21267068
- Cacng4: (TS23, RNA in situ) PMID:21267068
- Atp6ap1: (TS23, RNA in situ) PMID:21267068
- Mbp: (TS23, RNA in situ) PMID:21267068
- Maf: (TS23, RNA in situ) PMID:21267068; (TS21, RT-PCR) PMID:19877281
- Tlx3: (TS16, RNA in situ) PMID:7747804
- Urb2: (TS23, RNA in situ) PMID:21267068
- Rtl8c: (TS23, RNA in situ) PMID:21267068
- Uqcc1: (TS22, RNA in situ) PMID:11118897; (TS20, RNA in situ) PMID:11118897
- Brd8: (TS23, RNA in situ) PMID:21267068
- Snrpe: (TS27, RNA in situ) PMID:16033648
- Eeig2: (TS23, RNA in situ) PMID:21267068
- Lrfn5: (TS17, RNA in situ) PMID:18848646; (TS23, RNA in situ) PMID:21267068
- Klhl24: (TS23, RNA in situ) PMID:21267068
- Washc5: (TS23, RNA in situ) PMID:21267068
- Pabpc5: (TS27, RNA in situ) PMID:16033648
- Rbm26: (TS27, RNA in situ) PMID:16033648
- Pabpn1: (TS27, RNA in situ) PMID:16033648
- Snrnp70: (TS27, RNA in situ) PMID:16033648
- Fgfr1: (TS24, RNA in situ) PMID:1315677
- Septin5: (TS17, RNA in situ) PMID:10940632; (TS23, RNA in situ) PMID:10940632
- Galnt17: (TS23, RNA in situ) PMID:21267068
- Aplp1: (TS23, RNA in situ) PMID:21267068
- Lamp1: (TS23, RNA in situ) PMID:21267068
- B4galt6: (TS23, RNA in situ) PMID:21267068
- Snd1: (TS27, RNA in situ) PMID:16033648
- Fgf12: (TS22, RNA in situ) PMID:16123981
- Npr2: (TS17, RNA in situ) PMID:15196958
- Dync1i2: (TS23, RNA in situ) PMID:21267068; (TS19, RNA in situ) PMID:10049579
- Sox12: (TS23, RNA in situ) PMID:21267068
- Noc4l: (TS23, RNA in situ) PMID:21267068
- Nfrkb: (TS23, RNA in situ) PMID:21267068
- Entpd2: (TS23, RNA in situ) PMID:21267068
- Madd: (TS23, RNA in situ) PMID:21267068
- Fry (FRY microtubule binding protein): (TS23, RNA in situ) PMID:21267068
- C2cd2l: (TS23, RNA in situ) PMID:21267068
- Zfhx3: (TS23, RNA in situ) PMID:21267068
- Bex2: (TS23, RNA in situ) PMID:21267068; (TS21, RNA in situ) PMID:33100228
- Srrm1: (TS27, RNA in situ) PMID:16033648
- Abcc5: (TS23, RNA in situ) PMID:21267068
- Vps33a: (TS23, RNA in situ) PMID:21267068
- Apbb1: (TS23, RNA in situ) PMID:21267068
- Ccnb1: (TS21, RT-PCR) PMID:19877281
- Dach1: (TS17, RNA in situ) PMID:10502109; (TS17, RNA in situ) PMID:9651501; 5 more
- Nrg3: (TS24, RNA in situ) PMID:9275162
- Ptp4a1: (TS22, RNA in situ) PMID:10194868; (TS20, RNA in situ) PMID:10194868; 2 more

Structure: trigeminal ganglion
Identifier: EMAPA:16797
Parent terms: is a cranial ganglion
